cellular response to chloroquine
Gallus gallus, Gene Ontology annotations

Any process that results in a change in state or activity of a cell (in terms of movement, secretion, enzyme production, gene expression, etc.) as a result of a chloroquine stimulus.

Identifier: GO:1902350
Parent terms: is a cellular response to nitrogen compound; is a response to chloroquine
Aspect: biological process
Evidence codes: IDA direct assay

Genes annotated directly (1):
- TAS2R40 (taste 2 receptor member 40): involved in, IDA PMID:25180257
